Gene set: RPS0B
Species: Saccharomyces cerevisiae
Database: YeastEnrichr library PPI Hubs BioGRID 2018
Set type: interaction partners of the named gene

Genes (52):
HSP104 RFC1 BFR1 HEK2 SSE1 MCM5 PSA1 RPN11 IXR1 RPL16A RPF2 MLP2 RFC2 ABF2 UBP3 KAP95 NAF1 PUF3 DHH1 RVB2 GIS2 GID7 CRM1 BRE5 LYS12
VID24 SSB2 RIO2 IMD3 RPT1 DBP2 CPR6 RPT5 SAM1 SCD6 ARO1 TOM1 RVB1 IDH2 RPG1 RPN1 SCP160 TMA46 ESC1 TMA108 ORC1 VIP1 RPN10 GLN1 MYO5
VID30 PUF2
